GO term: regulation of urine volume
Species: Rattus norvegicus
Database: Gene Ontology annotations
Description: Any process that modulates the amount of urine excreted from the body over a unit of time.
Identifier: GO:0035809
Synonyms: regulation of urinary volume; regulation of urine flow
Parent terms: is a renal system process; is a regulation of body fluid levels
Child terms with annotated genes: positive regulation of urine volume (16); negative regulation of urine volume (9)
Aspect: biological process
Evidence codes: IBA biological aspect of ancestor; IEA electronic annotation; ISO sequence orthology; ISS sequence or structural similarity

Genes annotated directly (5):
- Adm (adrenomedullin): involved in, IBA; ISO
- Adm2 (adrenomedullin 2): involved in, IBA
- Akr1b1 (aldo-keto reductase family 1 member B1): acts upstream of or within, ISO
- Trpv5 (transient receptor potential cation channel, subfamily V, member 5): involved in, ISS; IEA; ISO
- Umod (uromodulin): acts upstream of or within, ISO

Further genes annotated to more specific terms (25):
Adcy6, Adora2a, Adrb1, Adrb2, Avpr1a, Avpr2, Btc, Drd2, Edn1, Ednrb, Gnai2, Has2, Hyal2, Inpp5k, Nppb, Npr3, Oprl1, Oxt, Ptger3, Ptger4, Slc4a1, Slc5a2, Trpv1, Uts2, Uts2r
